Organism: Xenopus laevis
Source: Gene Ontology annotations
Aspect: biological process
Evidence codes: IEA electronic annotation

Genes annotated directly (1):
- carns1.L: acts upstream of or within, IEA

GO term: carnosine biosynthetic process
The chemical reactions and pathways resulting in the formation of the dipeptide beta-alanyl-L-histidine (carnosine).
Identifier: GO:0035499
Synonyms: carnosine anabolism; carnosine biosynthesis; carnosine formation; carnosine synthesis
Parent terms: is a amino acid biosynthetic process; is a carnosine metabolic process; is a carboxylic acid biosynthetic process
